Organism: Homo sapiens
Source: DisGeNET, curated associations
Class: Disease or Syndrome

Associated genes (4):
- AGT (angiotensinogen): score 0.30; ORPHANET; 2 papers
- AGTR1 (angiotensin II receptor type 1): score 0.30; ORPHANET; 2 papers
- ACE (angiotensin I converting enzyme): score 0.30; ORPHANET; 2 papers
- REN (renin): score 0.30; ORPHANET; 2 papers

Disease: Renal Tubular Dysgenesis With Choanal Atresia And Athelia
UMLS: C2678367
